SP140 (Homo sapiens): relations recorded in MSigDB transcription factor motif sets

SP140 has its expression controlled by HNF4A; IRF8; MAZ.